Organism: Homo sapiens
Source: Harmonizome dataset WikiPathways Pathways 2014
Set type: pathway

Genes (24):
AKT1, AKT2, AKT3, ASAH1, GNAI1, GNAI2, GNAI3, MAPK1, MAPK12, MAPK3, MAPK4, MAPK6, MAPK7, PIK3C2B, PLCB1, PLCB2, PLCB3, RACGAP1, S1PR1, S1PR2, S1PR3, S1PR5, SPHK1, SPHK2

Set: Signal Transduction of S1P Receptor(Homo sapiens)
Link: http://www.wikipathways.org/instance/WP26_r79950
